glomerular layer
Danio rerio, Alliance of Genome Resources curated wild-type expression

Multi-tissue structure which is located in between the primary olfactory fiber layer and the external cellular layer of the olfactory bulb. From Neuroanatomy of the Zebrafish Brain.

Identifier: ZFA:0000357
Synonyms: stratum glomerulosum bulbi olfactorii
Parent terms: is a anatomical entity; is a multi-tissue structure; part of olfactory bulb
Aspect: zebrafish anatomy

Genes expressed here (22):
- th (tyrosine hydroxylase): (Adult, immunohistochemistry) PMID:15885223
- cadm4 (cell adhesion molecule 4): (Adult, RNA in situ) PMID:18095341
- inab (internexin neuronal intermediate filament protein, alpha b): (Adult, immunohistochemistry) PMID:30387501
- zbtb18 (zinc finger and BTB domain containing 18): (Adult, RNA in situ) PMID:25556858
- cadm3 (cell adhesion molecule 3): (Adult, RNA in situ) PMID:18095341
- adra2a (adrenoceptor alpha 2A): (Adult, immunohistochemistry) PMID:18300261
- cadm1b (cell adhesion molecule 1b): (Adult, RNA in situ) PMID:18095341
- cadm2b (cell adhesion molecule 2b): (Adult, RNA in situ) PMID:18095341
- gria4a (glutamate ionotropic receptor AMPA type subunit 4a): (Adult, immunohistochemistry) PMID:15885223
- creb1a (cAMP responsive element binding protein 1a): (Adult, immunohistochemistry) PMID:17531969
- rbfox1 (RNA binding fox-1 homolog 1): (Adult, RNA in situ) PMID:38374212
- cyp19a1b (cytochrome P450 family 19 subfamily A member 1b): (Juvenile:Days 45-89, immunohistochemistry) PMID:17937394; (Juvenile:Days 30-44, immunohistochemistry) PMID:17937394
- st8sia2 (ST8 alpha-N-acetyl-neuraminide alpha-2,8-sialyltransferase 2): (Adult, RNA in situ) PMID:18095350
- cadm2a (cell adhesion molecule 2a): (Adult, RNA in situ) PMID:18095341
- st8sia4 (ST8 alpha-N-acetyl-neuraminide alpha-2,8-sialyltransferase 4): (Adult, RNA in situ) PMID:18095350
- cnr1 (cannabinoid receptor 1): (Adult, RNA in situ) PMID:16368195
- mir187 (microRNA 187): (Adult, RNA in situ) PMID:17711588
- calb2b (calbindin 2b): (Adult, immunohistochemistry) PMID:16320255
- tac1 (tachykinin precursor 1): (Adult, RNA in situ) PMID:33763023
- id2a (inhibitor of DNA binding 2a): (Adult, RNA in situ) PMID:26107416
- cadm1a (cell adhesion molecule 1a): (Adult, RNA in situ) PMID:18095341
- inaa (internexin neuronal intermediate filament protein, alpha a): (Adult, immunohistochemistry) PMID:30387501
